Organism: Homo sapiens
Source: Orphanet rare diseases and associated genes

Associated genes (2):
- EHMT1 (euchromatic histone lysine methyltransferase 1): disease-causing germline mutation(s) (loss of function), PMID:20945554
- KMT2C (lysine methyltransferase 2C): disease-causing germline mutation(s) (loss of function), PMID:29069077

Disease: Kleefstra syndrome due to a point mutation
Identifier: ORPHA:261652
Parent terms: is a Kleefstra syndrome
